Disease: spermatogenic failure 61
Species: Mus musculus
Database: Alliance of Genome Resources disease annotations
Description: A spermatogenic failure that is characterized by male infertility due to nonobstructive azoospermia with complete meiotic arrest at the primary spermatocyte stage that has material basis in homozygous or compound heterozygous mutation in the STAG3 gene on chromosome 7q22.1.
Identifier: DOID:0112350
Synonyms: SPGF61
Parent terms: is a autosomal recessive disease; is a spermatogenic failure; is a azoospermia
Evidence codes: IEA electronic annotation

Associated genes (1):
- Stag3 (STAG3 cohesin complex component): implicated via orthology, IEA based on STAG3 (Hsa)
